# histone H2A acetylation (GO:0043968)

Organism: Mus musculus
Source: miEAA, GO Annotations indirect mature

microRNAs (34):
- mmu-let-7b-5p
- mmu-miR-106a-5p
- mmu-miR-106b-5p
- mmu-miR-149-5p
- mmu-miR-15a-5p
- mmu-miR-17-5p
- mmu-miR-181a-5p
- mmu-miR-20a-5p
- mmu-miR-20b-5p
- mmu-miR-24-3p
- mmu-miR-297a-5p
- mmu-miR-301b-3p
- mmu-miR-3064-5p
- mmu-miR-3076-3p
- mmu-miR-3085-3p
- mmu-miR-3087-3p
- mmu-miR-30e-5p
- mmu-miR-3112-5p
- mmu-miR-340-5p
- mmu-miR-3470b
- mmu-miR-34a-5p
- mmu-miR-376b-3p
- mmu-miR-381-3p
- mmu-miR-466i-3p
- mmu-miR-466l-3p
- mmu-miR-467b-5p
- mmu-miR-467c-5p
- mmu-miR-467d-5p
- mmu-miR-467e-5p
- mmu-miR-467h
- mmu-miR-5101
- mmu-miR-5108
- mmu-miR-539-3p
- mmu-miR-93-5p
